EXOSC5 HepG2
Homo sapiens, ENCODE eCLIP, as collected in the RBP Gene Set Collection v1.0

Content: genes whose RNA carries reproducible eCLIP peaks of the protein in the named cell line

Bound RNAs (287):
ABCA11P, ACSL3, ADAM10, AFDN, AGAP1, AIG1, ANKRD10, ANKRD11, ANKRD12, AP2A2, APMAP, ARID1A, ARID1B, ASAP1, ASAP2, ASB1, ASPH, ASXL1, ATF7IP2, ATM, ATP13A3, ATP6V0A1, ATRN, AXIN1, BCL6,
BIRC2, BIRC6, BLCAP, BMS1, BNIP3, BRD1, BRD2, C1GALT1, C22orf39, CABIN1, CALCRL-AS1, CBR4, CCNY, CD164, CDC73, CDYL, CEP43, CHD2, CHD6, CHD7, CHD8, CHDH, CHFR, CKMT2-AS1, CLSTN1,
COL18A1, COL27A1, COQ8A, CPNE1, CSNK1D, CSNK2A1, CTNNB1, CTNND1, CUL4A, DDX3X, DDX3Y, DENND4C, DIDO1, DISC1, DISC1FP1, DLC1, DLEU1, DLGAP4-AS1, DNAJB6, DOCK1, ECHDC1, EGLN3, EHBP1, EHMT1, EIF4B,
EIF4G2, EIPR1, EML4, ENC1, EP400, EPHB4, EVA1A, FAM156A, FAM20C, FAM234B, FANCL, FARP1, FAT1, FBXO31, FBXO46, FHIT, FMNL2, FNDC3A, FNDC3B, FOXJ3, FOXN3, FTX, GALK2, GFOD3P, GNAS,
GOLGA3, GPI, H6PD, HECTD1, HIPK2, HIRA, HNRNPC, HNRNPK, HNRNPM, HSD17B4, IDI1, IGF1R, IGF2BP3, INSIG2, ITGA2, JMJD1C, KANSL1, KCMF1, KDM3A, L3MBTL4, LRBA, LRMDA, MAN1B1, MAP4K4, MBD5,
MBTPS1, MIA2, MLLT10, MLXIPL, MRPL14, MRPS6, MSI2, MTG1, MTR, MTSS2, MUC20-OT1, NAP1L4, NAPB, NAT10, NDUFAF5, NEAT1, NEDD4L, NELFA, NEU4, NF1, NFATC3, NFE2L2, NHSL1, NPM1, NPSR1-AS1,
NSL1, NSRP1, NUBPL, NUTM2B-AS1, ORC4, OTUD3, PARD3, PCBD2, PCM1, PCMTD2, PCSK9, PDCD6, PDCD6-AHRR, PDCD6P1, PDK1, PEG3, PHRF1, PIP4K2B, PLCB1, PNRC1, PPFIA1, PPIL4, PPP1R9A, PPP2R2D, PPP6R2,
PRH1, PRKCZ, PRR4, PRRC2B, PTK2, PTP4A3, PTPRK, PTPRN2, PTTG1IP, PUM1, PWAR5, QTGAL, RAB1A, RALGAPA1, RALGPS2, RBM12, RBM12B, RBM33, RNA5SP389, RNASET2, ROCK2, RPH3AL, RPL7A, RPS4Y1, RREB1,
RRP1B, RYBP, SAMD4A, SCFD1, SCML1, SDHAP3, SECISBP2, SESTD1, SETD5, SHANK2, SIN3B, SLC25A26, SLC38A1, SLC38A4-AS1, SLC5A3, SLC7A6, SMAD3, SMBD1P, SNHG14, SNORD108, SNORD3B-1, SNORD8, SNORD9, SNORD97, SNTB1,
SNX13, SOD2, SPTSSA, SRPK1, SRPK2, STT3B, SUPT3H, SYNJ2, TAF1B, TAF4, TAFA5, TAS2R14, TASOR2, TBC1D22A, TBC1D8, TBCK, TCF12, TCF7L2, TDRP, TENT4A, TMEM123, TMEM181, TNRC18, TNRC6A, TNS1,
TRA2B, TRIO, TSNAX-DISC1, TTC3, TULP4, UBE2I, USP10, USP3, USP31, USP36, VAPB, VPS37A, WAC, WDR35, XGY2, XPO1, YY1AP1, ZCCHC14, ZCCHC2, ZCCHC7, ZDHHC21, ZFAND3, ZHX2, ZIM2, ZMYM2,
ZNF148, ZNF235, ZNF512, ZNF516, ZNF551, ZNF638, ZNF652, ZNF721, ZNF780A, ZNF782, ZNF91, ZNRF3
